# Bardet-Biedl syndrome 8

Organism: Caenorhabditis elegans
Source: Alliance of Genome Resources disease annotations
Evidence codes: IEA electronic annotation

A Bardet-Biedl syndrome that has material basis in homozygous mutation in the TTC8 gene on chromosome 14q31.

Associated genes (1):
- bbs-8 (Tetratricopeptide repeat protein 8): implicated via orthology, IEA based on TTC8 (Hsa), Ttc8 (Mmu)

Identifier: DOID:0110130
Synonyms: BBS8
Parent terms: is a Bardet-Biedl syndrome
